Relations of Homo sapiens CLDN16 in MSigDB transcription factor motif sets, through Pathway Commons

CLDN16 has its expression controlled by BACH2; CEBPA; JUN; MAZ; SMAD3; TEAD1.